# adenine salvage

Organism: Bos taurus
Source: Gene Ontology annotations
Aspect: biological process
Evidence codes: IBA biological aspect of ancestor; IEA electronic annotation

Any process that generates adenine, 6-aminopurine, from derivatives of it without de novo synthesis.

Genes annotated directly (1):
- APRT (adenine phosphoribosyltransferase): involved in, IEA; IBA

Identifier: GO:0006168
Synonyms: adenine salvage pathway
Parent terms: is a purine nucleobase salvage; is a adenine biosynthetic process
